Disease: cardiofaciocutaneous syndrome 4
Species: Danio rerio
Database: Alliance of Genome Resources disease annotations
Description: A cardiofaciocutaneous syndrome that has material basis in heterozygous mutation in the MAPK2K2 gene on chromosome 19p13.3.
Identifier: DOID:0111463
Synonyms: CFC4; MAP2K2-RELATED CONDITION
Parent terms: is a autosomal dominant disease; is a cardiofaciocutaneous syndrome
Evidence codes: IEA electronic annotation

Associated genes (2):
- map2k2a (mitogen-activated protein kinase kinase 2a): implicated via orthology, IEA based on MAP2K2 (Hsa)
- map2k2b (mitogen-activated protein kinase kinase 2b): implicated via orthology, IEA based on MAP2K2 (Hsa)
